Organism: Mus musculus
Source: miEAA, miRWalk GO mature

microRNAs (4):
- mmu-miR-297a-5p
- mmu-miR-30e-5p
- mmu-miR-340-5p
- mmu-miR-26a-5p

microRNA set: GO0016857 racemase and epimerase activity acting on carbohydrates and derivatives
